tRNA methyltransferase activator activity
Dictyostelium discoideum, Gene Ontology annotations

Binds to and increases the activity of a methyltransferase.

Identifier: GO:0141106
Parent terms: is a enzyme activator activity; is a methyltransferase regulator activity
Aspect: molecular function
Evidence codes: IBA biological aspect of ancestor

Genes annotated directly (1):
- DDB_G0285489 (hypothetical protein): enables, IBA
